Relations of Homo sapiens PPP5C in curated interaction databases, through Pathway Commons

PPP5C interacts with ABCF2 (IntAct/BioGRID) [PMID 26496610]; ABHD14A (BioGRID) [PMID 22863883]; ACTB (BioGRID) [PMID 29141220]; ACTG1 (BioGRID) [PMID 29141220]; ADSL (BioGRID) [PMID 35831314]; AGO1 (IntAct/BioGRID) [PMID 28330616]; AGO3 (IntAct/BioGRID) [PMID 28330616]; AHSA1 (IntAct/BioGRID) [PMID 25036637]; AHSG (BioGRID) [PMID 22939629]; APP (BioGRID) [PMID 21832049]; AR (BioGRID) [PMID 20661446]; ATR (BioGRID) [PMID 16260606]; BAG2 (IntAct/BioGRID) [PMID 28330616]; BAP1 (BioGRID) [PMID 35446349]; BIRC3 (BioGRID) [PMID 30948266]; BPHL (IntAct/BioGRID) [PMID 26186194, 28514442]; BRD1 (IntAct/BioGRID) [PMID 24981860]; BRWD1 (IntAct) [PMID 35914814]; BZW2 (BioGRID) [PMID 22863883]; CAD (IntAct/BioGRID) [PMID 28330616]; CCT4 (IntAct/BioGRID) [PMID 21360678]; CDC16 (HPRD) [PMID 9405394]; CDC27 (BioGRID/HPRD) [PMID 9405394]; CDC37 (IntAct/BioGRID) [PMID 21360678, 25036637, 28330616, 29141220]; CDC37L1 (IntAct/BioGRID) [PMID 25036637].
PPP5C interacts with CDC42BPB (IntAct/BioGRID) [PMID 28330616]; CDK13 (IntAct/BioGRID) [PMID 32707033]; CDK18 (IntAct/BioGRID) [PMID 23602568]; CDK20 (BioGRID) [PMID 16954377]; CDK9 (IntAct/BioGRID) [PMID 28330616]; CFTR (IntAct) [PMID 36012204]; CHORDC1 (IntAct/BioGRID/HPRD) [PMID 16083881, 23414517, 25036637]; CLU (IntAct) [PMID 31413325]; CNTLN (IntAct/BioGRID) [PMID 28330616]; COPS5 (BioGRID) [PMID 31950832]; CPNE1 (HPRD) [PMID 12522145]; CPNE2 (HPRD) [PMID 12522145]; CPNE4 (HPRD) [PMID 12522145]; CRY1 (IntAct/DIP) [PMID 16790549]; CRY2 (IntAct/DIP/BioGRID/HPRD) [PMID 9383998, 16790549]; CSE1L (IntAct/BioGRID/HPRD) [PMID 16169070]; CSNK1D (BioGRID) [PMID 29141220]; CSNK1E (IntAct/DIP) [PMID 16790549]; CTPS1 (BioGRID) [PMID 22863883]; DCPS (BioGRID) [PMID 22863883]; DDB1 (IntAct/BioGRID) [PMID 28330616]; DEF8 (BioGRID) [PMID 33961781]; DET1 (BioGRID) [PMID 37689310]; DFFA (BioGRID) [PMID 22863883]; DIS3 (BioGRID) [PMID 22939629].
PPP5C interacts with DISC1 (IntAct/BioGRID) [PMID 17043677, 31413325]; DNAJB13 (BioGRID) [PMID 33957083]; DNAJC11 (BioGRID) [PMID 33957083]; DNAJC8 (BioGRID) [PMID 33957083]; DUSP8 (BioGRID) [PMID 27432908]; DUT (BioGRID) [PMID 26344197]; DYRK4 (IntAct/BioGRID) [PMID 32707033]; EGFR (IntAct/BioGRID) [PMID 20029029, 31980649]; EGLN3 (BioGRID) [PMID 26972000]; EIF6 (BioGRID) [PMID 22863883]; ELP1 (IntAct/BioGRID) [PMID 28330616]; ELP3 (IntAct/BioGRID) [PMID 28330616]; ENO1 (BioGRID) [PMID 22658674]; EPM2A (BioGRID) [PMID 28675297]; ESR1 (IntAct/BioGRID) [PMID 14764652]; ESR2 (IntAct/BioGRID) [PMID 14764652]; FAM83F (BioGRID) [PMID 33961781]; FARSA (BioGRID) [PMID 35831314]; FBXW5 (BioGRID) [PMID 37689310]; FCSK (BioGRID) [PMID 35831314]; FKBP5 (BioGRID) [PMID 35271311]; FLCN (BioGRID) [PMID 27353360]; FLII (IntAct/BioGRID) [PMID 28330616]; FSCN3 (BioGRID) [PMID 33961781]; FUBP1 (BioGRID) [PMID 22863883].
PPP5C interacts with GADL1 (BioGRID) [PMID 33961781]; GAPDH (BioGRID) [PMID 22863883]; GINS3 (BioGRID) [PMID 22863883]; GNA12 (BioGRID/HPRD) [PMID 12176367]; GNA13 (BIND/BioGRID/HPRD) [PMID 12176367, 15735747]; GNAI1 (BioGRID) [PMID 29141220]; GNB2 (BioGRID) [PMID 37689310]; GRB2 (IntAct/BioGRID) [PMID 21706016]; GRK6 (IntAct/BioGRID) [PMID 32707033]; GSS (BioGRID) [PMID 22863883]; HACD3 (IntAct/BioGRID) [PMID 28330616]; HNF4A (BIND) [PMID 14988562]; HNRNPA1 (BioGRID) [PMID 22939629]; HSP90AA1 (BIND/IntAct/BioGRID/HPRD) [PMID 9195923, 10400612, 15383005, 15664193, 16531226, 19740745 and 10 more]; HSP90AA5P (IntAct/BioGRID) [PMID 28330616]; HSP90AB1 (IntAct/DIP/BioGRID) [PMID 16531226, 21360678, 25036637, 26496610, 27880917, 28330616 and 1 more]; HSP90AB4P (IntAct/BioGRID) [PMID 28330616]; HSPA1A (IntAct/BioGRID) [PMID 21360678, 32687490]; HSPA1B (IntAct/BioGRID) [PMID 21360678, 32687490]; HSPA4 (BioGRID) [PMID 15383005]; HSPA6 (IntAct/BioGRID) [PMID 27880917]; HSPA7 (BioGRID) [PMID 21360678, 32687490]; HSPA8 (IntAct/BioGRID) [PMID 21360678]; HTR2A (IntAct/DIP/HPRD) [PMID 16537434]; HUWE1 (BioGRID) [PMID 23652204].
PPP5C interacts with ILK (IntAct/BioGRID) [PMID 32707033]; INTU (BioGRID) [PMID 33961781]; IRAK1 (IntAct/BioGRID) [PMID 32707033]; IRS4 (IntAct/BioGRID) [PMID 25036637, 28330616]; KSR2 (IntAct/BioGRID) [PMID 32707033]; LATS2 (IntAct/BioGRID) [PMID 32707033]; LIMK2 (IntAct/BioGRID) [PMID 32707033]; LMAN1 (BioGRID) [PMID 34079125]; LRRC1 (IntAct/BioGRID) [PMID 28330616]; LRRK1 (IntAct/BioGRID) [PMID 32707033]; MAP3K5 (BioGRID/HPRD) [PMID 11689443]; MAP3K7 (IntAct/BioGRID) [PMID 21900206]; MAP4K1 (BioGRID) [PMID 32640226]; MAPK15 (IntAct/BioGRID) [PMID 32707033]; MAPT (IntAct/BioGRID/HPRD) [PMID 12435421, 15546861, 16262633, 35063084]; MINPP1 (BioGRID) [PMID 26344197]; MOV10 (BioGRID) [PMID 22658674]; MTMR7 (BioGRID) [PMID 28675297]; MYC (BIND) [PMID 12808131]; NAPRT (BioGRID) [PMID 22863883]; NOL10 (BioGRID) [PMID 26344197]; NOL9 (IntAct/BioGRID) [PMID 28330616]; NR3C1 (BioGRID/HPRD) [PMID 9195923, 20661446]; NR3C2 (BioGRID) [PMID 20661446]; NTRK1 (BioGRID) [PMID 25921289].
PPP5C interacts with NUDC (IntAct/BioGRID) [PMID 28330616]; NXF1 (BioGRID) [PMID 22658674]; OGT (BioGRID) [PMID 32994395]; PAFAH1B2 (BioGRID) [PMID 22863883]; PAPSS1 (BioGRID) [PMID 22863883]; PGR (BioGRID) [PMID 20661446]; PHLPP1 (IntAct/BioGRID) [PMID 19615732]; PIK3R1 (BioGRID) [PMID 35271311]; PLA2G4A (BioGRID) [PMID 35271311]; PLD2 (BioGRID) [PMID 35007762]; PLD3 (BioGRID) [PMID 22863883]; PLEKHA4 (BioGRID) [PMID 31091453]; POLD2 (IntAct/BioGRID) [PMID 28514442, 33961781]; PPIB (BioGRID) [PMID 22863883]; PPID (HPRD) [PMID 9195923]; PPP1R8 (BioGRID) [PMID 35831314]; PPP2R1A (IntAct/HPRD) [PMID 11504734]; PPP2R3A (IntAct/HPRD) [PMID 11504734]; PRKACG (IntAct/BioGRID) [PMID 32707033]; PRKN (BioGRID) [PMID 35256949, 35509820]; PRPF8 (IntAct/BioGRID) [PMID 28330616]; PSEN2 (IntAct/BioGRID) [PMID 26496610]; PSKH2 (IntAct/BioGRID) [PMID 32707033]; PSPC1 (BioGRID) [PMID 26344197]; PTEN (BioGRID) [PMID 28675297].
PPP5C interacts with PTGES3 (IntAct/BioGRID) [PMID 20661446, 25036637, 28330616, 33961781, 35271311]; RAB41 (IntAct/BioGRID) [PMID 28514442, 33961781]; RACK1 (IntAct/BioGRID) [PMID 28330616]; RAP1GDS1 (BioGRID) [PMID 22863883]; RBBP5 (IntAct/BioGRID) [PMID 28330616]; RBBP6 (IntAct/BioGRID) [PMID 26496610]; RECQL4 (BioGRID) [PMID 29229926]; RIPK4 (IntAct/BioGRID) [PMID 26972000]; RPS6KB1 (IntAct/BioGRID) [PMID 26496610]; RXRA (BioGRID) [PMID 35831314]; SHMT2 (BioGRID) [PMID 22658674]; SIM2 (IntAct) [PMID 35914814]; SNRNP200 (IntAct/BioGRID) [PMID 28330616]; STIP1 (IntAct/BioGRID) [PMID 21360678, 28330616]; SUGT1 (IntAct/BioGRID) [PMID 28330616]; TAF1 (BIND) [PMID 12808131]; TATDN1 (BioGRID) [PMID 26344197]; TNIP2 (BioGRID) [PMID 27609421]; TP53BP1 (BioGRID) [PMID 19176521]; TPTE (BioGRID) [PMID 27432908]; TRIM25 (BioGRID) [PMID 29117863]; TRIM67 (BioGRID) [PMID 36215168]; TSSK2 (IntAct/BioGRID) [PMID 32707033]; TUFM (BioGRID) [PMID 22863883]; ULK2 (IntAct) [PMID 20562859].
PPP5C interacts with USP45 (IntAct/BioGRID) [PMID 26496610]; USP49 (IntAct/BioGRID) [PMID 19615732]; VCL (BioGRID) [PMID 22863883]; VHL (BioGRID) [PMID 29141220]; VIM (BioGRID) [PMID 29141220]; WDTC1 (BioGRID) [PMID 37689310]; WIPI2 (IntAct) [PMID 20562859]; WWOX (BioGRID) [PMID 30619736]; XPO1 (BioGRID) [PMID 22863883]; YAF2 (BioGRID) [PMID 27684187]; YWHAB (IntAct/BioGRID) [PMID 28330616]; YWHAQ (IntAct/BioGRID) [PMID 28330616]; ZRANB1 (BioGRID) [PMID 35944360].